Organism: Homo sapiens
Source: Enrichr library DSigDB
Set type: genes related to a drug: targets, kinase assay hits, perturbation signatures and literature links
Resource: http://tanlab.ucdenver.edu/DSigDB/DSigDBv1.0/

Genes (42):
ABCB1, ABCB11, APAF1, APLNR, AR, AVPR1A, CACNA1H, CYP19A1, CYP2D6, CYP2J2, CYP3A4, DRD1, GMNN, GNA15, HPSE, HRH1, ICAM1, IDH1, IGF1, IL1B, ITGA4, JAK2, KCNH1, KCNH2, KCNQ2,
KCNQ3, MAP4K2, MAPT, MDM2, MDM4, MITF, MMP14, OXTR, PAX8, PPARD, PPARG, STK33, TAAR1, TDP1, TP53, UBE2N, VCAM1

Gene set: astemizole CTD 00007123
